microRNA set: GO0017056 structural constituent of nuclear pore
Species: Homo sapiens
Database: miEAA, miRWalk GO mature

microRNAs (23):
hsa-let-7b-5p, hsa-let-7e-5p, hsa-miR-1224-5p, hsa-miR-125a-3p, hsa-miR-125b-5p, hsa-miR-149-5p, hsa-miR-155-5p, hsa-miR-16-5p, hsa-miR-181b-5p, hsa-miR-186-5p, hsa-miR-18a-3p, hsa-miR-1914-5p, hsa-miR-222-3p, hsa-miR-30a-3p, hsa-miR-335-5p, hsa-miR-34a-5p, hsa-miR-421, hsa-miR-615-3p, hsa-miR-652-3p, hsa-miR-7-5p, hsa-miR-92a-3p, hsa-miR-93-3p, hsa-miR-98-5p
